adult respiratory distress syndrome
Homo sapiens, Rat Genome Database disease ontology annotations

A respiratory failure that results from diffuse injury to the endothelium of the lung (as in sepsis, chest trauma, massive blood transfusion, aspiration of the gastric contents, or pneumonia) and is characterized by pulmonary edema with an abnormally high amount of protein in the edematous fluid and by difficult rapid breathing and hypoxemia.

Identifier: DOID:11394
Synonyms: Acute Respiratory Distress Syndrome; adult RDS; ARDS; ARDSs, Human; Human ARDS; non-cardiogenic pulmonary edema
Parent terms: is a respiratory failure; is a syndrome
Evidence codes: EXP inferred from experiment; HEP high-throughput expression pattern; IAGP association of genotype and phenotype; IDA direct assay; IEA electronic annotation; IEP expression pattern; IMP mutant phenotype; ISO sequence orthology

Genes annotated directly (116):
- ACE2 (angiotensin converting enzyme 2): EXP from CTD PMID:22009550
- C3 (complement C3): IEP PMID:2784515; IEP PMID:3826891
- MIR126 (microRNA 126): EXP from CTD PMID:25070658
- LCN2 (lipocalin 2): EXP from CTD PMID:25070658
- LTA (lymphotoxin alpha): IAGP PMID:16135717
- GNAS (GNAS complex locus): IAGP from ClinVar PMID:25741868
- NPPB (natriuretic peptide B): IEP PMID:23837838
- HSPA4 (heat shock protein family A (Hsp70) member 4): ISO PMID:12235111
- MIR380 (microRNA 380): EXP from CTD PMID:25070658
- MIR135B (microRNA 135b): EXP from CTD PMID:25070658
- SFTPB (surfactant protein B): IAGP PMID:15190959; IEP PMID:17662121; IEP PMID:9351625 | susceptibility, IAGP PMID:14718442
- TNFRSF1A (TNF receptor superfamily member 1A): ISO PMID:21512145 | severity, IEP PMID:21283009; ISO PMID:21070800
- IL1B (interleukin 1 beta): IEP PMID:18065658 | disease progression, IEP PMID:8810593
- GABRB1 (gamma-aminobutyric acid type A receptor subunit beta1): EXP from CTD PMID:25070658
- MT2A (metallothionein 2A): EXP from CTD PMID:25070658
- PIK3CD (phosphatidylinositol-4,5-bisphosphate 3-kinase catalytic subunit delta): IAGP from ClinVar PMID:31031754
- S100A4 (S100 calcium binding protein A4): EXP from CTD PMID:25070658
- CHPT1 (choline phosphotransferase 1): EXP from CTD PMID:16292752
- MIR223 (microRNA 223): IEP PMID:28931657
- MIR30B (microRNA 30b): EXP from CTD PMID:25070658
- LIM2 (lens intrinsic membrane protein 2): EXP from CTD PMID:25070658
- HBA1 (hemoglobin subunit alpha 1): disease progression, HEP PMID:39161760
- PSMB9 (proteasome 20S subunit beta 9): IEP PMID:22363101
- CA1 (carbonic anhydrase 1): disease progression, HEP PMID:39161760
- MIR26A1 (microRNA 26a-1): EXP from CTD PMID:25070658
- IL15 (interleukin 15): IEP PMID:21062445
- CXCL5 (C-X-C motif chemokine ligand 5): IEP PMID:8810593
- CCL2 (C-C motif chemokine ligand 2): EXP from CTD PMID:25070658
- MIR337 (microRNA 337): EXP from CTD PMID:25070658
- MIR19A (microRNA 19a): EXP from CTD PMID:25070658
- PDPN (podoplanin): ISO PMID:11790662
- MIR18A (microRNA 18a): EXP from CTD PMID:25070658
- ACO2 (aconitase 2): EXP from CTD PMID:25070658
- ICAM1 (intercellular adhesion molecule 1): severity, IEP PMID:19858233
- MYLK (myosin light chain kinase): IAGP PMID:18828194
- PARP1 (poly(ADP-ribose) polymerase 1): ISO PMID:19741160
- HMOX1 (heme oxygenase 1): susceptibility, IAGP PMID:19526221
- PLA2G2A (phospholipase A2 group IIA): IEP PMID:22173044
- PRDX6 (peroxiredoxin 6): EXP from CTD PMID:25070658
- TNFRSF1B (TNF receptor superfamily member 1B): IMP PMID:19916860; ISO PMID:21512145 | severity, ISO PMID:11159038
- PROS1 (protein S): EXP from CTD PMID:25070658
- C5 (complement C5): IEP PMID:3264125; IEP PMID:3826891; ISO PMID:10486240
- MIR99A (microRNA 99a): EXP from CTD PMID:25070658
- ACAA2 (acetyl-CoA acyltransferase 2): EXP from CTD PMID:25070658
- CYB5A (cytochrome b5 type A): EXP from CTD PMID:25070658
- IGFBP6 (insulin like growth factor binding protein 6): EXP from CTD PMID:25070658
- TLR5 (toll like receptor 5): ISO PMID:12763043
- APC (APC regulator of Wnt signaling pathway): EXP from CTD PMID:25070658
- PLA2G4A (phospholipase A2 group IVA): EXP from CTD PMID:10881173
- MBL2 (mannose binding lectin 2): susceptibility, IAGP PMID:17133182
- GC (GC vitamin D binding protein): IEP PMID:2432615
- ACE (angiotensin I converting enzyme): EXP from CTD PMID:12204859; IEA from GAD PMID:15118671
- SOD2 (superoxide dismutase 2): EXP from CTD PMID:25070658; ISO PMID:25070658
- EBF1 (EBF transcription factor 1): EXP from CTD PMID:25070658
- ALB (albumin): EXP from CTD PMID:12394941
- MMP9 (matrix metallopeptidase 9): IEP PMID:21211006
- RIPK3 (receptor interacting serine/threonine kinase 3): IEP PMID:31080811
- MIR128-2 (microRNA 128-2): EXP from CTD PMID:25070658
- MIR210 (microRNA 210): EXP from CTD PMID:25070658
- SFTPD (surfactant protein D): IEP PMID:10588595
- IFRD1 (interferon related developmental regulator 1): EXP from CTD PMID:25070658
- MIRLET7B (microRNA let-7b): EXP from CTD PMID:25070658
- MIR127 (microRNA 127): EXP from CTD PMID:25070658
- MIR215 (microRNA 215): EXP from CTD PMID:25070658
- AKR1B1 (aldo-keto reductase family 1 member B): EXP from CTD PMID:25070658
- F3 (coagulation factor III, tissue factor): IEP PMID:10528607
- S100A9 (S100 calcium binding protein A9): EXP from CTD PMID:25070658
- SERPINA3 (serpin family A member 3): IEP PMID:2432615; ISO PMID:8574716
- CES3 (carboxylesterase 3): EXP from CTD PMID:25070658
- LCT (lactase): EXP from CTD PMID:25070658
- MDH1 (malate dehydrogenase 1): EXP from CTD PMID:25070658
- IL1RN (interleukin 1 receptor antagonist): IEP PMID:8810593; ISO PMID:22810359 | disease progression, IEP PMID:8686976
- EIF2AK1 (eukaryotic translation initiation factor 2 alpha kinase 1): EXP from CTD PMID:25070658
- MUC1 (mucin 1, cell surface associated): IEP PMID:16779848
- SFTPC (surfactant protein C): IDA PMID:9720777; IEP PMID:17662121
- SERPINC1 (serpin family C member 1): EXP from CTD PMID:8810955
- RAMP2 (receptor activity modifying protein 2): EXP from CTD PMID:25070658; ISO PMID:17068622
- MIR155 (microRNA 155): IEP PMID:28125526
- SFTPA1 (surfactant protein A1): IEP PMID:10588595; IEP PMID:17662121
- AMBP (alpha-1-microglobulin/bikunin precursor): IDA PMID:15710155
- TLR9 (toll like receptor 9): ISO PMID:17925007
- SEPTIN5 (septin 5): EXP from CTD PMID:25070658
- FGFR4 (fibroblast growth factor receptor 4): EXP from CTD PMID:25070658
- THBD (thrombomodulin): EXP from CTD PMID:12707536; ISO PMID:12707536
- SERPINE1 (serpin family E member 1): IEP PMID:16284739; IEP PMID:17667242
- PSMA4 (proteasome 20S subunit alpha 4): EXP from CTD PMID:25070658
- CXCL8 (C-X-C motif chemokine ligand 8): severity, IAGP PMID:22897124
- TNF (tumor necrosis factor): IAGP PMID:16135717; IEP PMID:21062445
- TIMP1 (TIMP metallopeptidase inhibitor 1): EXP from CTD PMID:25070658
- LEP (leptin): disease progression, IDA PMID:21317313
- MIRLET7D (microRNA let-7d): EXP from CTD PMID:25070658
- VWCE (von Willebrand factor C and EGF domains): disease progression, HEP PMID:39161760
- EDN1 (endothelin 1): EXP from CTD PMID:16625121; IEP PMID:8256914; ISO PMID:1618274 | treatment, ISO PMID:16741035
- IL10 (interleukin 10): treatment, ISO PMID:22037734
- MFN1 (mitofusin 1): treatment, ISO PMID:27830717
- MIR30A (microRNA 30a): EXP from CTD PMID:25070658
- AGER (advanced glycosylation end-product specific receptor): ISO PMID:16456142
- C3AR1 (complement C3a receptor 1): treatment, ISO PMID:16782534
- HBA2 (hemoglobin subunit alpha 2): disease progression, HEP PMID:39161760
- PPBP (pro-platelet basic protein): IEP PMID:8498526
- ALAD (aminolevulinate dehydratase): EXP from CTD PMID:25070658
- C5AR1 (complement C5a receptor 1): treatment, ISO PMID:16782534
- TSPAN8 (tetraspanin 8): EXP from CTD PMID:25070658
- GNRH1 (gonadotropin releasing hormone 1): EXP from CTD PMID:25070658
- SLC25A11 (solute carrier family 25 member 11): EXP from CTD PMID:25070658
- MIR346 (microRNA 346): EXP from CTD PMID:25070658
- MT3 (metallothionein 3): EXP from CTD PMID:25070658
- IL9 (interleukin 9): IEP PMID:21062445
- HBB (hemoglobin subunit beta): disease progression, HEP PMID:39161760 | susceptibility, IDA PMID:39421542
- TBXA2R (thromboxane A2 receptor): treatment, ISO PMID:1934328
- TLR3 (toll like receptor 3): ISO PMID:18849495
- EGR1 (early growth response 1): ISO PMID:16713977
- PLAU (plasminogen activator, urokinase): IAGP PMID:17994220
- FBLN5 (fibulin 5): EXP from CTD PMID:25070658
- SERPINH1 (serpin family H member 1): EXP from CTD PMID:25070658
- CXCL10 (C-X-C motif chemokine ligand 10): ISO PMID:9288136
